Organism: Rattus norvegicus
Source: Rat Genome Database disease ontology annotations
Evidence codes: ISO sequence orthology

Genes annotated directly (2):
- Ext1 (exostosin glycosyltransferase 1): ISO from ClinVar PMID:25741868
- Armc9 (armadillo repeat containing 9): ISO from ClinVar PMID:17576681

Disease: Equinus Deformity
Plantar declination of the foot.
Identifier: DOID:9001118
Synonyms: Equinus Contracture; Equinus Contractures; Equinus Deformities; Talipes Equinovalgus; Talipes Equinus
Parent terms: is a Talipes
